MEHMO syndrome
Rattus norvegicus, Alliance of Genome Resources disease annotations

A syndromic X-linked intellectual disability characterized by severe intellectual deficit, epilepsy, microcephaly, hypogenitalism and obesity with variable occurrence of growth delay and diabetes that has material basis in hemizygous mutation in the EIF2S3 gene on chromosome Xp22.

Identifier: DOID:0060801
Synonyms: Borck type of X-linked syndromic mental retardation; EIF2S3-RELATED CONDITION; MEHMO; mental retardation, epileptic seizures, hypogonadism and hypogenitalism, microcephaly, and obesity; MRXS20; MRXS25
Parent terms: is a syndromic X-linked intellectual disability; is a X-linked recessive disease; is a microcephaly; is a epilepsy; is a hypogonadism; is a syndrome; is a obesity
Evidence codes: IEA electronic annotation

Associated genes (2):
- Eif2s3y (eukaryotic translation initiation factor 2, subunit 3, structural gene Y-linked): implicated via orthology, IEA based on EIF2S3 (Hsa), GCD11 (Sce)
- Eif2s3 (eukaryotic translation initiation factor 2 subunit gamma): implicated via orthology, IEA based on EIF2S3 (Hsa), GCD11 (Sce)
